Organism: Homo sapiens
Source: TFLink, small-scale evidence

Targets (3):
- PPARG (peroxisome proliferator activated receptor gamma): inferred by curator [FANTOM4_via_DoRothEA]; PMID 20211142, 17178896
- ABCC6 (ATP binding cassette subfamily C member 6): chromatin immunoprecipitation assay, electrophoretic mobility shift assay, inferred by curator [HTRI, TRRUST]; PMID 29087512, 18850323, 22900683
- SDHB (succinate dehydrogenase complex iron sulfur subunit B): inferred by curator [TRRUST]; PMID 19423711, 29087512

Transcription factor: PLAGL1 (PLAG1 like zinc finger 1)
